# transverse antennal lobe tract 2 projection neuron 1

Organism: Drosophila melanogaster
Source: Alliance of Genome Resources curated wild-type expression

Unilateral multiglomerular antennal lobe projection neuron that fasciculates with the transverse antennal lobe tract. The cell body is located lateral to the antennal lobe and fibers form arborizations in multiple glomeruli in the ventral antennal lobe. The main fiber turns dorsally and joins the common root of the mALT/mlALT/tALT. The axon enters the mushroom body pedunculus where it turns posteriorly and bifurcates. One branch terminates in the anterior region of the mushroom body calyx while the other turns laterally and terminates in the ventral posterior area of the lateral horn. One branch projects ventrally from the subesophageal zone and terminates in the middle area of the subesophageal zone. There are at least two of these cells per hemisphere.

Genes expressed here (1):
- ptc (patched): (adult stage, in situ reporter) PMID:22592945

Identifier: FBbt:00007483
Synonyms: AL-t2PN1; inner-middle antenno-cerebral tract multi-glomerular projection neuron; transverse tract multiglomerular projection neuron AL-t2PN1
Parent terms: is a supraesophageal ganglion neuron; is a adult multiglomerular antennal lobe projection neuron; is a unilateral antennal lobe projection neuron; is a antennal lobe projection neuron to mushroom body; is a adult antennal lobe projection neuron to lateral horn; is a transverse antennal lobe tract projection neuron
